Gene list: spermatocyte meiosis variant WBPhenotype:0000981
Species: Caenorhabditis elegans
Database: WormEnrichr library Phenotypes WormBase 2018
Set type: genes associated with a phenotype

Genes (9):
cpb-1, R10H10.3, rrf-3, sos-1, spe-26, spe-4, spe-44, spe-5, vps-33.2
